NONHSAG042759
Homo sapiens, miEAA, NPInter mature

microRNAs (2):
hsa-miR-103a-2-5p, hsa-miR-433-3p
